Common Variable Immunodeficiency
Homo sapiens, Harmonizome dataset CTD Gene-Disease Associations

A hypogammaglobulinemia that is results in insufficient production of antibodies needed to respond to exposure of pathogens and is characterized by low Ig levels with phenotypically normal B cells that can proliferate but do not develop into Ig-producing cells. Patients with common variable immunodeficiency have marked reduction in serum levels of both immunoglobulin G (IgG) and immunoglobulin A (IgA); about half of these patients also have reduced immunoglobulin M (IgM). (Human Disease Ontology, DOID_12177)

Link: http://ctdbase.org/detail.go?type=disease&acc=MESH:D017074
Set type: disease
Association: gene-disease associations by manual literature curation
Measurement: association by literature curation

Genes (6):
MS4A1, CD81, ICOS, CD19, TNFRSF13B, TNFRSF13C
